# Mixed astigmatism

Organism: Homo sapiens
Source: Human Phenotype Ontology gene annotations

A type of astigmatism in which an unequal curvature of the cornea and some cases additionally of the lens causes one meridian of the eye to be hyperopic (farsighted) and a second meridian that is perpendicular to the first to be myopic (nearsighted).

Genes with this phenotype in their diseases (1):
- AGBL5 (AGBL carboxypeptidase 5): retinitis pigmentosa 75 (OMIM:617023, 1/3)

Identifier: HP:0031790
Parent terms: is a Astigmatism
